ZNF727 (zinc finger protein 727)
Homo sapiens, ChEA3, GTEx co-expression library

Content: the 300 genes whose expression follows the factor's most closely across GTEx samples

Co-expressed genes (300):
ZNF280D, ZDHHC15, KLHDC1, ZNF471, HECTD2, PHF2, TRPC1, PCDHB12, ZBED8, PCDHB18P, PCDHB10, PCDHB15, PCDHB5, PCDHB9, PCDHB14, SSBP2, SENP7, PCDHB4, ZNF704, ZSCAN26, ADAMTS9-AS2, TCEAL1, ZNF532, MPDU1, ZFP2,
COX20, MPDZ, GFOD3P, ZBTB4, ZFP28, ZMYND11, NFIA, ZNF660, RALGAPA1, ZFPM2, LRCH2, ARMCX4, PCDHB6, ZDHHC17, NUP50, PPP4C, ZNF615, KIDINS220, KANSL1L, PPP1CA, AKT3, LIFR-AS1, ZFP37, ABRACL, ARMCX1,
ZNF568, LINC01359, KLF3-AS1, MPHOSPH8, DIP2C, LINC01278, RBFOX2, ZNF512, ZNF781, RPRD2, FGFR1, DIXDC1, ARHGEF17, PRDM11, CAPZA1, TMEM8B, ZNF454, ZRANB2, ZNF135, CBX7, PCNP, ZNF34, TRIM14, ZSCAN18, PCDHB13,
ARHGEF25, SLC25A27, SMAD9, ZBTB10, CUX1, TNRC6C, MECP2, ZNF676, TERF1, SLC31A1, ZNF793, RNF180, SMAD4, ZNF347, EPC2, TTC28-AS1, BBS1, GPALPP1, LYPLA2, INTU, BMPR1A, BAX, ZNF302, BCL9, IGSF9B,
ZNF527, ZFTA, ASH1L, ZNF354C, GSS, ZNF835, SIX5, PCDHB3, DTX3, PCDHB17P, ZNF441, MIR100HG, SENP6, MTRNR2L4, PCDHGA5, BLTP1, CYB561D2, GNPDA2, CRYZL1, DCUN1D4, KBTBD3, ZBTB8A, PCDHB11, KMT2A, SPEG,
RRAGB, PSD4, RIMKLB, LCA5, BAZ1A, MIB1, PCDHA3, CARF, SLC25A21-AS1, CHIC1, CCDC66, AP2S1, CRTC3, PCDHB7, MRGPRF-AS1, SLC26A10P, SELENOM, LTBP3, RBPMS, TIGD7, ZNF483, KPNA5, FAM66C, CAPN7, ARPC2,
LATS1, HEMK2, ZNF25, LINC02145, LURAP1, KLHL42, TCEAL4, FAM20B, ZFAND1, ZNF780B, SETBP1, METTL24, LRCH3, GATAD2A, BRMS1, RNPC3, SGCE, ZNF248, RAB9B, ZNF181, OXLD1, VAMP4, RSF1, PABPC4L, ZNF217,
ZNF594, ATRX, SEPTIN7P2, LETR1, DUS2, ZNF626, XPA, LINC02102, DENND2D, NPHP3, KIAA1614, CSK, NPR2, ZDHHC12, EID1, SH3BP1, GABPB2, PBX1, SUN1, TMEM102, ZNF585A, WFS1, ZNF502, PSMB8, LINC01266,
ZNF491, ARPC3, ZDHHC24, POC1A, C5orf24, DORIP1, SORBS1, ARPC5L, JAM3, ITPR1, KANK2, MTR, SBDSP1, ZNF83, PRORP, ZNF493, SCMH1, TOB2, GCC1, GPRASP1, CD27-AS1, HNRNPDL, PCDHGA2, DEF6, PCDHB8,
TACC3, TUT7, INPP5B, PCDHGA6, ZNF559, TTC14, ADD1, PRUNE2, ZBTB26, PM20D2, SRPK1, HERC2, ZNF566, RUSC2, SPIN3, ZNF37BP, EPM2AIP1, TTC28, NECAP2, SPART, ZC3H12B, ZNF208, EZH1, TSHZ1, STK16,
PHIP, ZNF514, EML5, WDR19, TAS2R14, SETMAR, NRAS, JMY, ANGPTL1, MAGED2, ATP8B2, ZNF844, SGCB, DNM2, LZTS2, HMGA1, ZKSCAN8, ZNF251, ERC1, RAB8A, PPP1CB, ZNF528, SOS1, POGZ, SBDS,
PTBP2, SSPN, BICD1, RMI2, PRKCD, CASP12, CZIB, NOP10, ZNF540, PTGIS, CPSF6, ADPGK, MSRB3, TRMT10B, PDZRN3, PHC1, CROCCP3, TAF9B, UNC93B1, TRIM25, PABPC5, HDX, BAK1, KCNQ4, SOBP
